Factor: HNRNPH1 (heterogeneous nuclear ribonucleoprotein H1)
Organism: Homo sapiens
Source: GTRD 20.06 (part 1 of 3)
Method: at least one ChIP-seq meta-cluster of the factor in the promoter, -1000 to +100 bp from the transcription start site

Bound genes (7400):
ATP1B3, AL591222.1, IFT88, POFUT3, LINC01484, FKBP10, AC104187.1, RREB1, CCDC194, MYC, POLR3K, LARP1, OXR1, PKD1L2, CAPN12, MLF2, FAM230J, TRAPPC3, EIF2S2, NUP188, SAE1, RBM17, ZNF43, NUP43, LGR6,
NRGN, AP3B1, WDR90, SLC35H1, ATP10B, PIGBOS1, RPS29P10, CBFA2T2, KLF10, AC008686.1, UEVLD, AAK1, ENO3, DDAH2, SKOR1-AS1, SOX2, NUP88, KBTBD3, SELENOV, LRCH3, ENSG00000229862, ZNF121, GPR199P, AL031665.2, C1orf74,
MSRB2, PDE6D, MATR3, HEATR5A, E2F3-IT1, LINC01629, RBBP9, ATG13, LSM10, FSD2, CNTROB, XRN2, DCBLD1, AP4M1, NHERF2, ENSG00000258186, IQUB, AC092941.2, VPS72, ARFGAP1, RNU7-27P, UBE2F-SCLY, COQ7-DT, ENSG00000216775, CEBPB,
CDC14B, MCTS2, DCUN1D3, ABHD18, CIRBP, STX5, ENSG00000249755, LGALSL, ENSG00000225928, PNPLA8, AC005342.1, C11orf71, NFATC3, ZMYM6, AC004908.2, RN7SKP207, CREBRF, AHI1, SNORD49A, HSDL1, NUDT17, GCHFR, TCAIM, SWAP70, TCF19,
RAB30-DT, SREBF2, KMT2C, MCPH1, ENSG00000259053, MIR3178, ENSG00000272269, XRCC5, HMGB1, KLHDC1, PPIH, DUSP11, ENSG00000247199, RNU11, CD320, FYCO1, ARL2BP, ENSG00000276678, HOXD1, RIOK1, AGO3, B3GALT4, TMEM39B, KANSL1, FTCD,
AGBL5, ZNF44, AC132217.1, GABRE, ZNF48, MEF2D, STK11IP, NDUFB2, MAP4K3-DT, ATP5MC1, LRRC45, ZNF317, ZRSR2, PYM1, LINC01805, ZNF596, IBA57, ZIM2, SNORD110, MTCO1P47, SPTLC2, ANKRD44, KIF1B, SPR, WASH3P,
LOC100421122, NAGLU, AC245052.1, PHF12, LAMTOR5-AS1, SLIRP-OT1, ENSG00000268750, AGER, SLC25A27, LINC02453, PCCB, GLB1L, PTGER4, DENR, VTA1, ACTR6, ENSG00000272921, MARCHF4, MORN5, MED20, CORO7-PAM16, TASP1, ENSG00000236269, ENSG00000277718, ABCB9,
RBBP5, SPART, RNU1-30P, AGPAT1, ENSG00000215440, ENSG00000258704, LIMCH1, NFE2L1, NDUFAB1, GTF3C2, PDE5A, TMEM147, HSP90B1, JAG1, F5, AC074212.1, TRAM2, XPO7, SLC16A1, RNU4ATAC, ENSG00000276784, TOB1, TMEM209, AC007601.2, GFM1,
MIR7111, PPP2R1B, SSBP1, RPL34P16, AL031848.2, MCM5, ENSG00000203804, ENSG00000214265, AC007423.1, OSTCP2, EPS8, ZNF767P, ENSG00000261002, LAMP1, ENSG00000256566, ENTPD6, OAZ3, CENPT, COA1, NAP1L1, LRIG3, HECTD4, PER3, SIPA1L1-AS1, ROGDI,
THAP6, CCNDBP1, FBXO24, SERPINA1, AC009407.1, NDUFA9, ENSG00000279243, ENSG00000259347, THUMPD1, PAIP1, ENSG00000234625, SPG11, RTEL1, CAMSAP1, MGME1, SYCE3, TAF4, RPL13P6, HNRNPD, PGS1, ARFRP1, SLC41A3, ENSG00000217408, LINC00479, DTL,
WDR77, B3GNT8, KDM3A, NUDT9, SEPTIN7-DT, MORF4L1, GAS7, TFPT, UGDH, HES4, CASC11, ENSG00000265451, MAGI2, PIGK, AK2, AC008760.2, BANP, NOL11, AC135048.3, SPRED1, SLC7A11-AS1, ENSG00000267322, FAM242A, AGPS, RPS19,
CBX7, TXLNA, AC008622.2, TCP1, SNHG16, ACOX1, MTX1, IMPA2, LINC02739, IGSF23, ENSG00000250299, SSBP3, RNASE11, RAB33B-AS1, AC091271.1, TBC1D22A, SEC23IP, GMNN, SYNCRIPP1, RNU6-1149P, AHCYL1, IDNK, FLJ40288, C9orf163, VIRMA-DT,
PRR11, BAIAP2, GADD45GIP1, CES3, CBX4, SDF2L1, FUBP3, TM9SF4, BEST3, GZF1, ENSG00000273724, PDXDC2P-NPIPB14P, DARS2, MOB4, HARBI1, FAAH, RRM2, SULT1A1, MTCO2P22, ENSG00000255144, DPH5, FOCAD-AS1, ENSG00000242073, FBXO38, PAXBP1,
AMN, RPGRIP1L, SLC27A5, OSER1, GSTM2, KHDRBS3, LOXL3, PPM1N, MIR1258, CELF1, ENSG00000272277, ENSG00000176007, HMG20B, ENSG00000267751, TINF2, TNS2-AS1, SENP2, TDP2, ENSG00000262962, RPS15A, ENSG00000206145, LINC01902, AC026691.1, LOC124901355, MT2A,
ARL4D, TEAD3, TM9SF3, ENSG00000257808, DSP, RNU6-285P, EMC4, ACOT1, ENSG00000254479, PSMB5, FITM1, YJU2B, NSG1, PTPN23, LPIN3, ENSG00000250519, GPT2, AL731537.2, CES5A, GTF2H2C, ENSG00000249819, FBXL9P, ERC1, HDAC2, ITGB4,
DHCR24, DGKQ, TMEM161B-DT, ASPHD1, TPT1, CNOT8, AC067930.1, AC106799.1, FHOD1, CAAP1, ING3, CNBD2, TOP1, RPL27A, P3H1, SAXO4, RNU6-541P, ENSG00000267518, WBP2, ENSG00000226410, PSCA, KANSL1-AS1, RHBDL1, RNF130, C1orf122,
ENSG00000223473, MED6, PHB1, CNTNAP4, ALG2, CDR2, ODF1, PDLIM1, EPOR, GRK6, GFUS, GCA, RNF181, ZCWPW1, PPP1R12A, CDH23, COLCA1, UFD1, NUMBL, NUBPL, HEXA-AS1, ENSG00000260735, AF213884.3, FASN, CCDC137,
TTL, ENSG00000215154, CISD3, INPP5D, PPP2R5B, SRCAP-AS1, DUSP19, ARID1A, RAB5A, YIPF2, MTND4P24, TNFAIP3, ABAT, CARD8, AL645941.3, PLOD2, ENSG00000259353, PRKACA, SLIRP, SFT2D3, ITIH3, CACNA1F, NUDCD3, SYAP1, PACSIN2,
HYOU1, FPGT, MBNL2, AC139530.1, THNSL1, LINC01149, AL020996.1, TRAM2-AS1, RWDD4, MAPK9, TPX2, MED4, ENSG00000272086, ZNF19, MDH1B, COX7A2, STXBP4, STAM2, PRMT2IP, BICDL1, SPEF1, ITGB1, NBPF1, WIZ, PDXDC2P,
SNORD98, TBC1D8, ACP2, OSGEP, BYSL, NIF3L1, SAP30BP, GDI2, RBM38, DESI1, AHI1-DT, NRL, AL354811.1, ISG20, C17orf58, WDR26, CYP21A1P, ARHGAP1, MYO1C, ABCA17P, TANK, TEF, PFKM, TSLIG1, ENSG00000256171,
SNHG8, SYS1-DBNDD2, RPL26L1, RPPH1, ZKSCAN2-DT, DCAF7, MSI2, SNRPG, AGO4, USP53, ABHD12, FUT6, RNA5SP283, ENSG00000282842, HIBCH, KNL1, PBXIP1, ZNF766, STARD9, POLI, GATA2, ZDHHC7, ENSG00000270679, MIR4522, CD72,
BMI1, HOXD10, SKIDA1, MUL1, EPPIN, CELSR3, RDH10-AS1, HCG15, CMC1, ENSG00000233203, SEC61G, PSMD2, CKLF-CMTM1, CEP295, BCRP2, ENO1, MYO1B-AS1, OTUD6B, ENSG00000250264, JAGN1, GSPT1, EIF3J, DDX39A, PLXNB1, HSPBAP1,
ENSG00000238290, IBTK, C2CD2, WASHC3, SLC1A6, EZH1, ARSJ, POLR2J4, UNC93A, MKLN1-AS, PDIA5, ULK4, SLC5A11, STRN, ITFG2, IFTAP, MIR4429, ENSG00000259130, COX5B, SEMA3E, Z93930.2, ELP5, GGA1, ARF5, PELI1,
ODAD2, EMC9, C5orf24, DLGAP4, TNRC6C, ATF2, ENSG00000263293, FRMD4B, NME2, HYCC2, SNORD43, MYO10, DCAF8, MKRN1, RAB7A, EML1, OR2W1-AS1, ARID2, C9orf78, PSMD7-DT, MORN2, MT-TG, COA5, EBPL, ENSG00000273047,
ENSG00000168852, SEC22B, XXYLT1, RN7SL242P, DYNLL2-DT, VPS41, DLG1, AC108136.1, AQR, CCDC181, CFL2, TSPEAR-AS1, EIF3G, TMEM123-DT, IMP3, BECN1, ERCC6L2-AS1, STIM2, TM4SF1, WDR4, AC026458.2, ADD3-AS1, ASXL1, LOC124904721, IL1R1,
INSIG2, HERC1, CAPN10-DT, PCLAF, CAPNS1, ENSG00000230955, PCK2, OST4, DENND4B, LOC105371757, ENSG00000225650, JKAMP, ENSG00000276302, HIRIP3, CIPC, NUP155, ISLR2, FCGRT, CCDC183, MIA2, PCGF1, POGK, BPTF, ATP6V1D, TRBV20OR9-2,
NPM3, WNT2B, GCAT, ZNF684, DNAAF4, ZNF398, MGRN1, AKAP1-DT, RBM4B, YARS1, SECISBP2L, URM1, ENSG00000229672, FLG-AS1, ENSG00000256861, CCDC28A-AS1, NHLRC1, RAP2C, JRKL, MRPL18, PILRA, AK5, APOA5, DDB1, METTL2A,
PPP6R1, AC090844.2, KCNC3, ENSG00000229948, ENSG00000255292, AZIN1, RNU6-951P, DDIT4-AS1, NCBP2, SLC35F2, PPP4R1, ENSG00000272721, NPAS2, HNRNPA3, ENSG00000280233, ESYT2, PLS1, MAT2B, AC004771.3, TVP23B, VASP, KRT18P38, AC016831.1, TEDC1, ENSG00000267396,
DNAJA2, AC012368.1, PPP4R2, ATG10, FBXO34-AS1, PPP1CC, MRPL22, ENSG00000217372, TMEM205, COX10, ENSG00000272172, ENSG00000260082, SNORD48, NDUFB3, NGEF, UQCC5, ANKRD40, ALKBH1, PSMC5, MZT2B, BEST1, FAM3C, ZSWIM3, AL138831.2, MANBAL,
RPL36AL, AC011466.1, MOV10L1, DNAL1, DALRD3, WAS, TMX4, APP, PBRM1, SLC3A2, SFT2D1, TRIQK, VASN, WASHC4, AKT1, MTIF2, DLD, HNRNPAB, UCKL1, CIRSR, ENTPD5, LRIG2-DT, CD22, QARS1, AMD1,
HTRA2, HNRNPR, TRMU, MATK, ENSG00000230952, RN7SL521P, ITPR1-DT, PLEKHB1, TRIM26, CALM2, TRMT10C, AKAP1, PPT2-EGFL8, ENSG00000267375, ILF2, AC093512.1, CRTC1, ZKSCAN8, TAX1BP1-AS1, HDGF, KPNB1, ATP5F1A, MICB, FAT1, TRAJ20,
HSP90AA1, TGFA, Z99572.1, LDAF1, LRRD1, MTATP8P1, NR1D1, TAF9, DST, EMG1, TCF7L2, ABHD16A, TUBB, RFX5, UQCC1, U2SURP, CREBL2, ATP6V0D1-DT, MGAT4A, TRAK2, LIMD1, NME1-NME2, AC018761.2, WSB2, CAPN7,
EGFL8, COPZ1, CACNB1, LAMTOR1, CNOT1, SPOPL, DHX38, DIPK2A, REV1, CCSAP, HAX1, SDHAF3, SUMO1, P2RX4, ENSG00000226853, COPB2, ERMP1, MT-ATP8, LRR1, RAPGEFL1, PRDX5P1, PLCXD2, CREB3L4, RNF111, AP000692.2,
MRPS7, AGFG1, RNVU1-31, ENSG00000239435, PDCD2, HDAC11-AS1, CCDC15, ALKBH7, LINC02363, BRD8, RPL7A, DPEP1, EXOSC3, TOX4, ENSG00000252211, MRS2P1, RMI1, LINC01558, ENSG00000263585, NLE1, ZNF804A, DDIT4, LOC105370103, HINT2, MSTO1,
AC064807.3, RNF167, RNF103-CHMP3, EXOSC6, ZNF205, DYRK3, ENSG00000253582, DGUOK, SNORD42B, MT-CYB, LINC01273, ENSG00000231802, TIMP2, ENSG00000272969, ZNF503, UBA52, CSE1L, PPP1R37, ENSG00000223398, DNAJC19, MAT2A, DBF4B, RBCK1, EXOC4, SCO1,
ABTB1, FSAF1, FBXO28, DHRS4-AS1, ARID1B, JPT1, ENSG00000226242, CALCOCO1, NFRKB, CCNL1, ZCCHC24, AF131215.2, DCUN1D4, PGGT1B, MDM2, NFX1, SNORD57, CTNNBIP1, SMARCD2, NFYC, MAPK14, PTGES2, DRC4, THAP9-AS1, ENSG00000273677,
TMEM198B, SMG1P1, RN7SKP174, SC5D, NDUFB4, ENSG00000259461, MRPL44, RPL37A-DT, VWA5A, PPCDC, GRIPAP1, EMC1, ATP5PF, ATG14, H4C4, ZNF343, MICAL1, PDS5B, TUT4, SLC11A2, EMSY, ENSG00000224579, SLC39A4, FKBP8, MED7,
LANCL1, IQGAP2, GTPBP2, ENSG00000280991, SLC1A4, ZPLD2P, SELENOT, KIF20A, SNHG19, ENSG00000279576, GNG4, ADD3, RANBP2, SRGAP2C, DBI, SNAPIN, MRPS17, RPS16, CLCN6, CLEC16A, SLC8B1, RTN2, ENSG00000223679, DUS1L, ANXA4,
ZNF442, SORBS2, WDHD1, KRT18, NIBAN3, COG6, EPHX2, GRB7, ENSG00000271483, PROX1, ENSG00000236352, FNIP2, RPL23AP8, NMNAT1, ELF4, LONP2, AC133550.3, RTN4, HAUS4, CHAF1A, AL158835.2, PANK3, KIFC3, P3H3, PLSCR1,
RFC2, FAXC, MCPH1-DT, GJC2, SUCO, FAM20A, MARK4, ENSG00000276538, KCTD8, WDR37, MCM7, HDAC5, SLC71A2, EPOP, HYAL1, FAM117B, AC243585.2, SNORA24, ATL2, TEN1-CDK3, AC009269.5, TOB2, DCAKD, HEXB, MTND5P10,
ARL16, TIMM10B, CIT, RNASE4, WASHC5, USP15, SMIM1, BMS1, YBEY, DUSP1, ENSG00000228782, IRF9, MYH9-DT, RNASE2, SERP1, ENSG00000226419, MLX, GSK3B-DT, ENSG00000253111, ENSG00000278667, WTAP, AC026462.4, MYADM, ZNF106, AMBRA1,
SLC25A28, VPS36, WDR82, TANGO6, TP53INP2, TRIP4, AMFR, TUBGCP4, ENSG00000271578, NOL4L, CCDC169-SOHLH2, PREX1, CYP2W1, CCDC30, HMOX1, STX16-NPEPL1, LINC00933, MAP7D1, CNIH3, CLU, METTL9, MRPS31P5, HDDC3, AFTPH, EVA1A,
AC112907.3, FAM107B, NFKBIA, PPBPP2, AL118558.3, NDUFS1, DNAJC27-AS1, MTFR1L, ENSG00000275945, SCAF8, FOXP4, YTHDF2, SLC38A3, CLDN5, RBMXL1, MT-TL1, STXBP6, NSD3, ENSG00000224311, IFNGR1, TRIP10, DCAF17, ENSG00000223508, EIF2B3, LINC01547,
FASTKD1, HNRNPK, SCN8A, DOK4, RMDN3, SLC25A32, MTND4P12, SLC15A4, SCRN1, CRY1, LOC101928053, DRG1, EML2, RSRC1, IGBP1, MANSC1, ERICH6, AC048341.2, PLEKHH1, NEDD8-MDP1, ENSG00000226160, IQANK1, RPLP0, MTND4LP30, GALC,
OAT, CHD6, SRPK1, DCXR-DT, RAB33B, AC008738.3, ACAT2, NUCKS1, MATN2, IMMP1L, TGFBR1, SCN1B, DNMT3A, TSC22D1, NCKAP5, MED13L, FSCN2, SIX5, FKBP7, NFAT5, ENSG00000270798, STK16, CLIC1, ENSG00000258665, POLR2E,
ARMCX5, MAP7, ENSG00000263884, SERBP1, ECE1, LNCATV, ZNF213-AS1, PAFAH1B2, POLR2D, CYP19A1, VSNL1, ENSG00000267334, OR4S1, MAB21L3, RNVU1-27, SCG2, FAHD2A, AC087500.2, TOB1-AS1, GLT8D2, ENSG00000204709, RNF220, YTHDF1, SNORD30, MTATP6P1,
ENSG00000260342, BROX, RRN3, ENSG00000280306, AL358933.1, SARS2, HSPA9, LACTBL1, SMAD2, ELOA, GLRX3, CAMSAP3, NSFL1C, NDST2, RPL17, LNPK, BIRC6, ACBD3, DUX4L18, CDHR5, ENSG00000253552, ENSG00000279491, NPB, FRAS1, AC098614.1,
NEDD8, SRSF9, ENSG00000279423, EPC1, POLR2M, NSMCE1, AIPL1, SLC25A17, B2M, GMCL1P2, APPL2, DEAF1, ZNF771, ENSG00000198526, CMIP, CDK13, SNRPD2, TXNDC15, ABCC11, FLACC1, TXLNB, SNORC, SMC3, MAP3K1, THTPA,
DYNLL1, MT-TF, ENSG00000235205, ZBTB4, BAX, Z98752.4, SYNGR2, HINFP, AL136115.2, ZNF180, ENSG00000152926, ENSG00000224358, ATP5ME, AC024267.6, SLC2A10, ADAMTS15, GABBR1, PRRC2A, PCDH9, MIR5091, AL357033.3, AP4S1, CYBA, LINC00339, TRIM50,
MTATP6P2, SPAG9, NOPCHAP1, AF129075.1, AL353771.1, CSKMT, BCL9L, ENSG00000224807, CNIH4, RNA5SP84, MRPS24, ENSG00000255663, ENSG00000213160, UTP6, RSF1, SLC25A51, GPAT4, ENSG00000267532, BANF1, TMEM263, IGKV6D-41, KRT26, ATAD2, ENSG00000272752, UQCRC2,
CALM3, CNPY4, DYNC2I1, ENSG00000232675, ZBTB37, PBX2, HNRNPH3, FREM1, PHF1, CEP76, STARD10, ZNF629, LRP6, SLK, NSUN6, RWDD2A, NGDN, WDSUB1, SERPINA6, TNFRSF10B, ENSG00000253172, AC008494.3, CAGE1, ENSG00000229766, SDK2,
KDM8, PHLDB2, S100PBP, AC073508.3, SMG9, PARN, PLK3, FAM111A, SFXN5, ZNF786, SYF2, NADK, RPL36A-HNRNPH2, SCRIB, TIGAR, RPTOR, STT3A-AS1, CNOT10, PNRC2, CERS4, ENSG00000271040, COPB2-DT, ENSG00000259022, GRAMD2A, LOC107986277,
ELMOD3, TTI2, AFF1, EBNA1BP2, AC053503.5, PRORP, PCNX4, AL136295.2, MRPL21, ENSG00000272822, RPS2P6, C1GALT1C1L, ZMYND11, CDCA4, TATDN3, POLE2, RCHY1, ST8SIA6-AS1, TATDN2, CCDC121, COASY, AC098934.4, ITFG2-AS1, MTA1, BIRC7,
RPL35, WRAP53, KSR1, RGS5, TMEM147-AS1, EDC4, VARS1, FKTN-AS1, AL513320.1, TRMT10B, ARHGEF7-AS2, SOD2, GTF2H4, ENSG00000243995, LETM1, KLHL20, AJUBA, C8orf89, MARCHF9, TMEM70, TMEM62, PIDD1, TYSND1, TBC1D12, ENSG00000245322,
HSPE1-MOB4, AL513165.1, QKI, ZBTB14, CEP20, DEPP1, HSPE1P26, MDP1, SNRPB2, KARS1, INTS6, BMS1P4-AGAP5, ENSG00000231840, PHOSPHO2, SREK1, PHTF1, TRIM47, AC137630.3, HAPSTR1, ALG13, METTL2B, RNY3P15, BACC1, CACUL1, ENSG00000227398,
HISLA, SRSF1, AC211476.2, ENSG00000111850, DIDO1, RPL12P3, TRAPPC10, EXO5, CSNK1D, MTHFD1L, SCG5, CSPP1, DMTF1-AS1, LINC02971, STK4-DT, AC027688.2, SRPK2, RPUSD1, ENSG00000225851, MSMO1, RPL23AP77, ENSG00000267582, DCK, MADCAM1, ENSG00000233402,
ZNF644, CBX3, SCAPER, WFDC3, ENSG00000140650, ENSG00000242366, ZNF292, PCBP1, MBTPS1, NAT14, SNRPN, ENSG00000242797, RAB11A, LIX1L, GALNS, ENSG00000259943, ENSG00000249079, H2BC5, ENSG00000278819, MEPCE, RGS6, KDELR1, ARMC9, VHL, PSPC1,
HEXIM1, HSPD1, AIG1P1, LINC01970, CENPBD1P, PHLDA1, TMT1B, CARD19, ENSG00000267340, CDC14A, USP22, C6orf120, BAG6, EEFSEC, SLC38A4-AS1, RNFT2, AP3S1, ENTPD1-AS1, RMP64, ENSG00000105793, DZANK1, XPC, ACIN1, ENSG00000273269, LZIC,
STK4, RAB35-AS1, RPS6KA2, ENSG00000238287, FARP1, BAHCC1, HECTD1, BCL9, ARSB, HSD17B8, FNIP1, ZNF324, H2AC8, MASP2, PMPCB, ENSG00000267140, ENSG00000260797, DDIT3, MYL6B, SNX21, BCAS1, ENSG00000142539, SLC12A4, DROSHA, ENSG00000280893,
LOC105372321, ENSG00000234494, PNRC1, C11orf42, WASHC2FP, PPP1R35-AS1, DDX1, THOC5, ARID4A, NDUFAF5, TTC17, BCAS2, DLK2, ENSG00000240050, ENSG00000269749, CCDC86P2, AL355297.2, MIR6821, OBSL1, ADAMTS6, ENSG00000280778, AUP1, EIF1AD, DUX4L16, COPS6,
CXADR, SMIM29, ECI1, KATNB1, PLA2G15, RHBG, TUBGCP3, SURF6, TRIM41, CRIM1, AC015853.1, RHOT2, MSH3, CCDC57, WHR1, ARMH3, TMEM87A, ENSG00000267261, PLK4, FAM174C, NQO2, BUD13, PCDH1, MITD1, RPL7P6,
COIL, ZER1, AIFM1, FBXW11, EPHA3, ENSG00000249012, NDUFA6-DT, NFIL3, CTXN1, HSP90B2P, KIAA1586, ZNF823, TTC39A, ATP11A, NQO1-DT, KIAA2012-AS1, ENSG00000271298, SLC16A10, ADSS2, LPP, ARL6IP1, TMEM182, AL691482.3, MTRNR2L9, GCFC2,
PPIF, TOP3B, AC006441.4, RPL36A, TTTY14, NEPRO-AS1, PLEKHG5, EEF1A1P45, LOC105372705, NCBP3, SNORD15A, NUMA1, AC084018.2, TUFM, TP53, PIP4P1, DDX19A-DT, ENSG00000235944, SBDS, HPN, UBQLN1-AS1, ACP1, STAT6, LBX2-AS1, CHCHD5,
TIPIN, APOA2, ZNF516-AS1, ENSG00000218048, MRPL20, ASH1L, SERTAD1, TM4SF19-AS1, AP1G1, SFI1, UNC13D, NOSTRIN, ZEB2-AS1, PSMC4, WDR54, DYNLT1, CTDSP1, AL137798.1, SNAP25, SNRPA1-DT, TERF2, PTK6, AKR1A1, DCLRE1A, LSM1,
ZNF827, WDR74, AC012557.1, ZNF622, SLC25A5-AS1, HECTD2, PCBP2, ARHGEF1, WDR27, BOLA3-DT, ENSG00000229299, ENSG00000231770, PARAIL, FBXO5, MIR375, MBOAT2, THBS3, GANAB, UBE2Z, PDCD10, F12, LMO3, MAF1, ENSG00000253794, OARD1,
USP4, PPM1B, ENSG00000231079, ITGAV, ABI1, MTCO1P22, CRACR2B, SLC67A1, SUZ12, SLC5A9, MT-ND4, LHX9, ENSG00000228288, DUS2, MAP3K11, TMEM138, AL139130.1, PPIL4, PLOD3, LOC124904153, CBX3P2, ENSG00000248444, ZNF391, POLK, OR2U1P,
SCARNA17, SLC25A3P1, AL133419.1, LOC101929609, ENSG00000249216, PURB, PKM, HELQ, ZNF107, ENSG00000268858, RPL13, DNTTIP1, ENSG00000224505, ENSG00000259522, LTC4S, GNRH2, NEDD9, USP10, AC087752.3, MIR7157, ENSG00000200084, PLCG1, EIF4ENIF1, PNKP, HNF4A-AS1,
SOX2-OT, JPX, CARHSP1, VIPAS39, ENSG00000213430, HAAO, ETNK1, PRKAG1, CBLN3, AC103952.1, EMSY-DT, RPL7, TPMT, ENSG00000241572, TNFRSF21, RGS2, ENSG00000270982, ZNF792, ALDH3A2, PPAN-P2RY11, AHCTF1, ENSG00000228265, FPGS, LUC7L3, SOCS5,
URB1, ZFP62, UBTF, CPS1, ENSG00000254678, ENSG00000269054, HNF4A, RTKN2, CFAP221, RHBDF2, TRMT1L, ENSG00000203497, C5, KPNA4, RNF115, AKAP13, GNAS, TIMM8B, AC145285.3, RNU6-7, RNF25, FAM133GP, FAM3B, LYPLA2, NPEPPSP1,
ENSG00000260537, STARD13, AFDN, FBXO4, FBXW2, USP47, EIF2AK3, DDX59-AS1, PPP2R5D, RPL24, SLC23A2, TM7SF2, ARHGAP21, TTYH1, COPS4, AXIN1, ZNF385A, AP001469.2, LOC122526780, DPY30, AC096536.2, MIR5188, WBP1, AC114956.3, ALDH18A1,
RAB2B, LRP10, ZFHX3, AL662844.4, CIDEB, CCND1, RANBP3, ENSG00000256591, SLC39A7, TNS3, DNAI7, KRABD5, TMEM8B, POLR2J3-UPK3BL2, AGGF1P7, EIF4EBP1, ZNF778-DT, USP28, ENSG00000259315, PTRH2, TENT2, CFAP52, NUCB2, ENSG00000259171, METTL25,
AC010680.2, PPWD1, KIAA1191, HNRNPH1, PHACTR4, ZNF460, NUP205, CCHCR1, SKA1, PYCR1, PELO-AS1, PARG, PLEC, TMEM127, LOC107986281, PIP4K2B, CDCA5, SPAG16, STX5-DT, LOC124903667, ENSG00000250587, DNAJC7, UQCC2, C1QTNF6, MRPL50,
CHMP4A, LSM2, OTULIN-DT, RPL34P21, GSE1, ENSG00000167807, MED17, PPP1R12A-AS1, BMPER, HYAL3, CDH11, DNAAF4-CCPG1, FAM43B, ANKRD12, ABALON, ENSG00000256035, ARRDC3, NOB1, DLX4, AC007405.3, RHOB, NRDE2, AC008443.4, SETDB2, MT-TI,
NOP2, AAMDC, TCOF1, SRSF5, FASTKD2, SNORD111, MALAT1, DGLUCY, TMEM250, GAPDH, CCT8, AZIN2, ZWILCH, RNU6-786P, FTH1, BNIP2, CCNI, DNAAF1, PRPF40A, ERI3, GET1, AL352984.1, ENSG00000267110, HCG18, ENSG00000276087,
GDPD5, AL121761.1, TWNK, ENSG00000227038, MAP3K14, TAF13, LYNX1, NOL10, ENSG00000271727, BRWD3, ATP6V1G1P4, ENSG00000224321, ZNF562, DDX18, AMZ2, PFDN4, SOX6, AL158206.1, ZNF189, ZNF25-DT, ENSG00000274269, PDZD11, TMEM208, CZIB-DT, FAM174A-DT,
SMARCD1, AC022146.2, RAB11FIP3, STT3B, ADAM10, NXT1, KIF18B, C20orf96, ALDH16A1, WDR55, SMOX, SLC39A11, MRPS18C, AC125421.2, H4C2, SFPQ, TMEM183A, CNST, TMED4, DNAJC27, TFB1M, RTTN, DENND1B, FAH, ENSG00000186184,
ENSG00000273154, CLIC4, CYP24A1, NDEL1, MRPS14, NR1H2, LDC1P, DYNC1H1, SCLY, REL, JARID2-AS1, IGF2BP1, COX6B1, BRF2, AL035420.3, KIFC1, DPCD, MIR6085, SPATA7, CYC1, AC040914.1, PJVK, ZKSCAN1, TTC4, GEMIN2,
ENSG00000267335, MOGS, IGF2BP2, DUSP15, ENSG00000281010, UBQLN1, NDUFA12, DEDD2, ADI1, RNF114, COPG1, ZNF233, PHF5A, ENSG00000257052, YAE1-DT, DCXR, LINC00467, BUD31, NCOR2, ISG15, TRUB2, UTP23, LOC105372480, ZNF696, ZNF253,
ENSG00000253133, SNORA21, ORC5, CDC20-DT, LMAN2L, ZNF286A, TMEM186, MOSMO, PSMD1, ACSM2B, NDOR1, ZBTB25, LRRC59, THADA, ENSG00000258474, SNRNP48, AGBL2, POM121C, BCAM, RPS27A, DNAJB4, PIGO, BNIP3P45, TUT7, RNU2-17P,
ENSG00000223519, RIOX1, PRR4, CORO1B, SSR4P1, CFAP418, PI4KB, PAXIP1, PSMA6, BRAT1, SNTB1, CHMP1B, FKBP2, ORMDL3, MPZL2, VRTN, NDUFS8, MTMR14, ITPR2, GEMIN4, BMP2K, PLCXD1, CIAPIN1, EFHC1, ENSG00000259580,
ENSG00000255236, EAPP, REV3L, RFWD3, CDC20, ENSG00000272410, MAP3K12, ENSG00000236021, GNL1, TDRP, GLUL, RPP30, SEC61B, MRTFA, XPNPEP1, KLF6, HRCT1, PXMP2, RPL17-C18orf32, NFYA, AC087289.5, LOC644456, RNVU1-14, THUMPD3-AS1, ROMO1,
GPHRA, LOC105372703, ILRUN-AS1, LINC02596, SLCO4A1-AS1, ADISSP, AC020611.2, GORASP2, ENSG00000281126, JMJD8, RAPH1, AC110285.2, PLAGL2, ATP7B, ENSG00000246560, PHPT1, REPIN1, ENSG00000184414, ENSG00000249780, SLC38A6, MAP3K7CL, MIR3680-1, MIR7854, SNX9, ARL1,
UNKL, C1orf167, MTRFR, SACK1D, BUD13-DT, AL031772.1, ZC3H3, NOP56, AL031773.1, MIA2-AS1, ENSG00000271251, ENSG00000224043, FGGY, SETBP1, SP140, RPP21, AL357078.1, ZNF236-DT, RFKP3, SHCBP1, SLC18B1, UXT, HBP1, ENSG00000273674, USP42,
P3H4, ENSG00000267477, ENSG00000261071, SH3BP5L, CYB5D2, NAGK, ESAM, RMI2, SNX15, UGP2, NRSN2-AS1, NAT10, CHN1, NDUFAF3, ZNF229, ZGRF1, ENSG00000141979, VEPH1, PPP1R35, MAFG, ZNF641, ENSG00000262691, RFX1, SAFB2, NUP214,
ACOT7, BAMBI, SPNS2, ATXN2, ENSG00000177173, BAZ1A, ENSG00000232144, ENTREP3, REEP4, SLC9A8, ZSCAN29, SERPINF2, SDHD, MIR548AW, IDH1-AS1, SIPA1, ENSG00000273066, AC127496.6, PRC1, POMGNT2, STIP1, MASTL, STXBP3, SSPN-AS1, ENSG00000272617,
PPARG, ZNF436, AC078776.1, C17orf75, MIR3188, ENSG00000272297, ENSG00000238324, ZSCAN26, REPS1, SLC30A9, MSX1, HMGCS1, ZNF747, MIR6892, MEST, LOC124904631, CES2, VARS2, PAIP2, PRADC1, HOMER1, ENSG00000245750, SPRING1, SCAANT1, LRRIQ3,
HUWE1, RAB27A, AZGP1, MTND1P11, MRPL17, BIRC2, LSP1, DCN, CLCN2, AC133552.5, FOXA2, MT-ND3, MINDY1, LTB4R, ENSG00000166272, BRWD1, USP39, SEC31A, ENSG00000250666, MIR877, CATSPERT, MRPL19, TGFBR2, CERS2, MSRA,
ANKRD23, NFS1, ABCA3, DHX30, ZSCAN32, LINC01730, FAM151B-DT, IL11RA, STMN1, TBC1D20, KRT10, CFAP20, AC020978.1, ENSG00000275372, SCP2, ENSG00000225082, CTBP1, ARGLU1, HCG9, AC005332.4, MPHOSPH10, REXO5, OTX1, ALG1L9P, DHRS3,
TLNRD1, SDR39U1, GATC, ARHGEF2-AS2, LATS1, RORB, DHX34, AC015802.1, Y_RNA, IZUMO4, STRADB, CDK6, TOP6BL, PIK3C3, GSS, STAG1, KMT2A, GNB1L, FADS2, AL021878.2, PROX1-AS1, GXYLT1, OTULIN, ENSG00000237601, ANKIB1,
MYL5, SPSB1, RSAD1, TAOK2, TBCC, PPARA, COMT, OSGIN1, SLC35F5, C14orf93, ADGRA3, ENSG00000246982, TTC9, TCF25, KHNYN, ENSG00000271741, LMTK1, ERMN, KNSTRN, DCP1B, ZNF2, AC074050.2, ENSG00000234445, DYNC2I2, LIMA1,
UBA1, RPL41, RAB5C, SSUH2, RGMB, FBXW7, DYRK4, EPHB4, TMBIM4, SYCE2, ZC3H13, TOMM34, TNFRSF6B, PRKRA, NAA25, CDK2AP2, FLVCR1-DT, CUBNP2, ZNF526, RNU4-2, CDC25C, PHLDA1-AS1, SUPT6H, NUP62, TUBG2,
PPME1, WASL, FAM222B, SRP54, SENP6, TYW1, H4C8, UBC, CAPRIN1, MORN4, SUOX, ABCF1, ENSG00000230918, TRANK1, LINC01482, TRIM52, MKNK2, TP53BP1, SYN3, WDR12, NDUFA8, LZTR1, LOC100128833, CUL7, LRIG2,
PMS2CL, AC114401.1, USP21, AL023803.3, HDGFL2, ENSG00000261242, MAP1A, AC111170.2, TACC1, ENSG00000244255, FIBP, NEDD4L, ZNF276, PPIEL, TBCB, ZNF384, MIR6839, BPNT1, B3GALNT2, PCID2, EP300, BAZ1A-AS1, TPM1, TMCC1, TCP11L2,
ENSG00000213236, MTND2P28, FAM161A, ENSG00000251209, PTPN12, GPANK1, SMC4, CORO1C, CCDC117, BNIP1, MDGA1, SYVN1, TMEM179B, SERPINA3, LINC01285, UBE3C, SLC39A13, H3C12, STAMBP, AF111167.1, ZNF581, SYCP2, MCMBP, ZBTB26, MED13,
Z97653.1, RPL3, HNRNPL, DNAH2, ENSG00000188002, ENSG00000230121, AL359182.1, RANBP3-DT, RN7SL717P, PRAP1, ATL1, EIF5B, MIR762HG, OAF, SETD1A, CDK5RAP3, AL160408.2, ENSG00000277269, WDR11-DT, RRP15, PPARD, ZKSCAN2, MAN1A1, MED15, FTO,
FSIP1, SLC5A10, CALM1, NTM, MAST4, ENSG00000227492, LEPR, ASCC1, MRPL28, ARMCX5-GPRASP2, HSD11B2, PPP1R21, UCHL3, SCD, AC134349.1, TWSG1-DT, OXLD1, PRH1, AC096996.2, ADCY10, UCHL5, DIAPH1, LAMB1, FBXL20, HSD17B11,
M6PR, LOC100128079, MATCAP1, CGB1, POLD4, ANKRD13D, MTCO3P12, ENSG00000269968, ZNF543, LCAT, ENSG00000279322, RNASE9, TMBIM6, CYSRT1, NOS3, HSF1, LOC124900339, LYRM1, RPLP2, WDR45, EXOC1L, ATP6V0C, JMJD6, EEF1A1P23, AL590133.1,
ENSG00000232750, ADGRF3, MIR4762, LINC01770, RNU6-1175P, ENSG00000225727, RPL27, ENSG00000249494, AC096921.2, ZFP64, FAM117A, PHAF1, RPL29, MIR219A1, GDAP1, LONP1, KANSL3, THRB, ZNF84, RECQL4, ENSG00000229539, RNF166, NFYB, ELP3, AL137802.2,
LRRC27, NAA50, VMP1, KMT5B, TSEN34, ZNF337, ZNF451, RNA5SP477, LRP3, ENSG00000274430, AC011005.4, TCF12, MIF4GD-DT, FBXO36, TLK1, IER3, MKLN1, TMEM94, TUFT1, FASTKD4, ST6GALNAC2, ACSS2, TRGV1, AC083880.1, PTGES3L
